Organism: Homo sapiens
Source: DSigDB
Evidence: ChEMBL activity

Targets (2):
- EHMT2 (euchromatic histone lysine methyltransferase 2): Potency 7943.3 nM
- BAZ2B (bromodomain adjacent to zinc finger domain 2B): Potency 31622.8 nM

Compound: Isoconazole
